Gene set: LRRC40
Species: Homo sapiens
Database: Enrichr library BioPlex 2017
Set type: proteins that physically interact with the named protein or belong to its complex
Resource: http://bioplex.hms.harvard.edu/

Genes (15):
AOPEP, VASN, LRRC27, LRIG1, CNPY3, SKP2, IQCF1, LRRC57, KERA, GTF2E2, ISLR, LUM, USP47, AMTN, PGK2
